Set: GOBP_BEHAVIORAL_RESPONSE_TO_ETHANOL
Species: Homo sapiens
Database: MSigDB 2026.2.Hs, GO biological process
Description: behavioral response to ethanol
Exact source: GO:0048149

Members (10):
CRHBP, DBH, DRD2, DRD4, FGF2, GAL, HCRT, OPRM1, PENK, PNOC
